Transcription factor: NR5A2 (nuclear receptor subfamily 5 group A member 2)
Species: Homo sapiens
Database: ChEA3 tissue library, skin
Content: genes co-expressed with the factor in samples of this tissue

Co-expressed genes (300):
TCF23, CHST6, NLRP12, ATP1A4, BCL2L15, FRRS1L, ATCAY, NPFFR1, ZNF382, DRAXIN, DGKB, ZBTB8B, CFAP97D1, MEFV, RP11-586D19.1, MOBP, ABHD1, RP5-1000K24.2, CEACAM22P, HAMP, SPIB, PTCHD1, PSPN, FCAR, CRX,
SCN3B, PDCD6IPP2, C5AR2, FFAR4, ACOXL, CCDC198, MRPS17P1, MTFMT, ASB18, RP11-566K19.12, ZNF713, PLEKHD1, ZNF90, AC110926.4, ANKRD62, ADRA1A, PTGES3L, RP11-44F14.1, AC016712.1, SLC26A8, SAG, TLR10, NCMAP, ADGRD2, OR51E2,
SVOP, CYP1A2, CA5A, MORN3, ZNF793, CTRC, SPMIP5, ZNF660, ZNF556, YWHAQP5, PDE4C, RP11-77H9.1, PPP5D1P, RP11-169L17.3, TPTE2P2, RP11-307A17.2, CDC20B, ZNF665, IZUMO2, SRARP, PRR19, DNAJC5B, KCNK3, CYP3A43, RP11-58E21.1,
SLC28A2, TLCD3B, AP006285.1, AP006285.2, TERB1, LILRA2, USHBP1, MYT1L, CTD-2521M24.4, SLC52A1, ACBD7, POLN, RP11-1016B18.1, ZNF785, ZNF169, CTC-281F24.3, TMEM266, TMEM213, HCAR1, ADGRG2, ZNF620, AC073065.3, KIR3DX1, VSIG1, AC156455.2,
KCNG4, FAM153CP, VENTX, RHBG, CTCFL, BEND2, IYD, CATSPERG, AGXT, ZNF850, PRLHR, SMIM31, AC005176.2, KLB, CFAP92, F2RL3, SCIMP, SLC13A5, KIF6, LILRA6, RPS6P20, STRC, ZNF101, MTCO1P25, MAST1,
GPR82, ONECUT3, RP11-124D2.7, CLNK, LRRD1, IL12RB1, CIBAR1P2, MDS2, SLC36A2, STMND1, NANOG, WNT9B, RP11-153I24.5, NUGGC, LILRB1, LGSN, NANOGP1, PDZD7, PLA2G2C, RP11-229P13.2, NIBAN3, MKRN9P, CRTAM, CFAP74, LY9,
MSANTD1, ZNF774, RP11-809N15.3, PRR27, NPAP1, ST18, ZNF829, GP2, FAM221A, CHRNA7, CHRNB4, GRM6, SULT2A1, NAP1L6P, CIMIP5, ZIK1P1, PCDH11Y, TMEM78, RIMKLA, ZNF835, AC009967.3, HMGB1P39, RP11-270M14.1, GOLGA6L22, CCDC62,
CD300LG, TSLIG3C, ZNF383, CTB-134H23.3, ACSL6, SYT5, CDH7, DACT3, FAM227A, TMEM130, KBTBD12, PKD1L2, WBP2NL, PNLIPRP1, RP11-15G8.1, SLC11A1, SV2C, TMPRSS11BNL, ZNF554, CATIP, AARD, LINC03042, GEMIN6, CCDC27, ZKSCAN3,
C2orf81, CMB9-22P13.1, ADAM29, AKAP5, PMCHL1, TRIM58, RP11-624J6.2, TMEM145, RHEX, A1BG, BTNL9, FCRL2, FAM74A4, KCNA7, IZUMO1, GFI1B, KCTD19, FAM186A, ART4, PCDHGA8, ZNF486, EXD1, AGBL4, VENTXP4, OLA1P2,
RP11-804M7.1, ABCC6, BCL2L14, WDR31, LRRC74B, CRIPTO3, PDE6A, CABP4, AC074019.2, C2orf92, FRMPD3, DFFB, SGSM1, ZFR2, ZNF345, KCNE1, ZNF716, MCF2L2, ZNF765, HMGB1P8, RP11-310N16.1, SEC14L4, RHOH, RP1-217P22.2, ZNF843,
CSTL1, PRSS40A, KLHL26, CTD-2542C24.2, PRND, CREG2, TRIM73, SLC36A3, GALR1, DAND5, UNC13C, FAM161A, SSTR2, AC111200.2, ZNF154, ZNF674, ARL11, AC105339.1, C1orf167, AP4S1, SLC19A3, OPRM1, RIMS2, RASGRP3, OTUD6A,
AL354828.1, SLC5A5, CYP17A1, RP11-339B9.1, ZIM3, ZNF8, ZNF19, HSD17B13, NOS2P3, NOTO, RP11-365F18.3, ATP6V0D2, RP11-583F2.1, ZNF766, RP11-209M4.1, DIRAS2, HRH4, SCN11A, RP11-52B19.10, OLA1P3, PRAM1, YPEL1, AC005281.1, POU5F1B, C5AR1
